Organism: Arabidopsis thaliana
Source: Plant Cistrome DAP-seq (O'Malley et al. 2016)
Assay: DAP-seq on PCR-amplified, unmethylated leaf genomic DNA
Peaks: 3733
Target rule: peak summit from 1,000 bp upstream to 200 bp downstream of the gene start

Genes with a peak near their start (940):
A/N-InvB, ABCB1, ABCB20, ABCC6, ABCG20, ABCG34, ABCG6, ACO1, ACR4, ACT7, AFH1, AGD8, AGL17, AGL81, AGO2, AGP23, ALDH3F1, ALY1, AOX1B, APD1, APK3, APT5, AR192, ARF1, ARF9,
AS2, ASG8, ASP1, AT-HSFB2B, AT1G01250, AT1G01350, AT1G01810, AT1G02160, AT1G02290, AT1G02300, AT1G02420, AT1G02890, AT1G03390, AT1G03510, AT1G03520, AT1G03670, AT1G04645, AT1G05840, AT1G05870, AT1G06830, AT1G07300, AT1G07480, AT1G07820, AT1G09390, AT1G10330,
AT1G10390, AT1G10640, AT1G11740, AT1G12244, AT1G13230, AT1G13850, AT1G14200, AT1G14205, AT1G14680, AT1G15200, AT1G15740, AT1G15885, AT1G17300, AT1G18810, AT1G18820, AT1G19430, AT1G19900, AT1G21550, AT1G21560, AT1G22110, AT1G23350, AT1G23500, AT1G23520, AT1G23530, AT1G23710,
AT1G24388, AT1G26100, AT1G26660, AT1G26730, AT1G26771, AT1G26773, AT1G27090, AT1G27435, AT1G27695, AT1G28304, AT1G28980, AT1G28990, AT1G29030, AT1G29040, AT1G29220, AT1G29770, AT1G31710, AT1G31760, AT1G32730, AT1G32910, AT1G32928, AT1G33320, AT1G33811, AT1G34470, AT1G37000,
AT1G42980, AT1G48830, AT1G49490, AT1G49900, AT1G50575, AT1G50580, AT1G50720, AT1G50980, AT1G51790, AT1G52695, AT1G52710, AT1G52720, AT1G53030, AT1G53040, AT1G53260, AT1G53760, AT1G54590, AT1G54840, AT1G55830, AT1G58390, AT1G59725, AT1G60110, AT1G60900, AT1G61860, AT1G62730,
AT1G62863, AT1G63070, AT1G63220, AT1G64100, AT1G64260, AT1G65180, AT1G66080, AT1G66090, AT1G66260, AT1G66930, AT1G67000, AT1G67470, AT1G67690, AT1G68360, AT1G69250, AT1G69790, AT1G70160, AT1G70450, AT1G70949, AT1G71700, AT1G71850, AT1G72860, AT1G73160, AT1G73920, AT1G74240,
AT1G74458, AT1G74870, AT1G74940, AT1G75090, AT1G75163, AT1G75166, AT1G75960, AT1G76380, AT1G76590, AT1G76600, AT1G76728, AT1G77190, AT1G77910, AT1G78010, AT1G79160, AT1G79620, AT1G80130, AT2G01010, AT2G01020, AT2G01021, AT2G01023, AT2G01610, AT2G02750, AT2G03937, AT2G04220,
AT2G04860, AT2G06000, AT2G06020, AT2G07240, AT2G07687, AT2G08986, AT2G10940, AT2G11890, AT2G15320, AT2G15420, AT2G16586, AT2G16760, AT2G17010, AT2G17036, AT2G17630, AT2G18670, AT2G18917, AT2G18970, AT2G19310, AT2G20330, AT2G20450, AT2G20930, AT2G20940, AT2G20950, AT2G21120,
AT2G21195, AT2G21810, AT2G22420, AT2G23270, AT2G23834, AT2G24080, AT2G24370, AT2G24395, AT2G24513, AT2G24645, AT2G24680, AT2G24700, AT2G25330, AT2G27060, AT2G27200, AT2G28080, AT2G29820, AT2G30480, AT2G30615, AT2G30630, AT2G30720, AT2G30960, AT2G32235, AT2G32240, AT2G32310,
AT2G33360, AT2G34310, AT2G34370, AT2G34620, AT2G35120, AT2G35155, AT2G36170, AT2G36300, AT2G36355, AT2G36930, AT2G36940, AT2G37500, AT2G37900, AT2G38370, AT2G39920, AT2G40710, AT2G40711, AT2G40802, AT2G41233, AT2G41550, AT2G43090, AT2G43780, AT2G44578, AT2G44820, AT2G45610,
AT2G46250, AT2G46535, AT2G46540, AT2G47485, AT2G47710, AT2G47720, AT3G01345, AT3G02120, AT3G02242, AT3G02500, AT3G02960, AT3G03360, AT3G03500, AT3G03826, AT3G04220, AT3G04490, AT3G04930, AT3G05080, AT3G05155, AT3G05327, AT3G05760, AT3G05835, AT3G06035, AT3G06270, AT3G06530,
AT3G07090, AT3G07185, AT3G08650, AT3G09010, AT3G09440, AT3G10030, AT3G10035, AT3G10439, AT3G11280, AT3G11285, AT3G11770, AT3G12650, AT3G13525, AT3G13950, AT3G14200, AT3G14360, AT3G15350, AT3G15357, AT3G15604, AT3G15909, AT3G16200, AT3G17130, AT3G17152, AT3G17350, AT3G17720,
AT3G18640, AT3G18779, AT3G18900, AT3G19470, AT3G20010, AT3G20280, AT3G21390, AT3G22800, AT3G22910, AT3G22961, AT3G23040, AT3G23171, AT3G23175, AT3G23910, AT3G23930, AT3G23970, AT3G25011, AT3G25013, AT3G26510, AT3G27027, AT3G27473, AT3G29630, AT3G30730, AT3G31430, AT3G32040,
AT3G41761, AT3G41979, AT3G42060, AT3G42390, AT3G42940, AT3G43432, AT3G43980, AT3G44140, AT3G44190, AT3G44400, AT3G44570, AT3G44784, AT3G44785, AT3G44790, AT3G45530, AT3G45540, AT3G46370, AT3G46390, AT3G46585, AT3G47070, AT3G47341, AT3G48344, AT3G48400, AT3G48900, AT3G49190,
AT3G49970, AT3G50350, AT3G50560, AT3G50620, AT3G51690, AT3G51720, AT3G51940, AT3G52130, AT3G52302, AT3G53220, AT3G54150, AT3G54160, AT3G54470, AT3G54780, AT3G55490, AT3G55780, AT3G56260, AT3G56270, AT3G56420, AT3G57250, AT3G57780, AT3G58540, AT3G58720, AT3G58820, AT3G59590,
AT3G59845, AT3G59850, AT3G59890, AT3G60590, AT3G61947, AT3G62370, AT3G63040, AT4G00960, AT4G01110, AT4G01240, AT4G01270, AT4G01460, AT4G03405, AT4G03410, AT4G03450, AT4G03505, AT4G04460, AT4G07675, AT4G08267, AT4G08670, AT4G08760, AT4G08910, AT4G09120, AT4G10000, AT4G10010,
AT4G10630, AT4G11211, AT4G11870, AT4G11990, AT4G12240, AT4G13540, AT4G13630, AT4G14145, AT4G14272, AT4G14730, AT4G15140, AT4G16560, AT4G16900, AT4G16915, AT4G17080, AT4G17585, AT4G17860, AT4G17990, AT4G18440, AT4G18450, AT4G18530, AT4G18580, AT4G18590, AT4G18870, AT4G19070,
AT4G19950, AT4G19980, AT4G20980, AT4G21366, AT4G22290, AT4G22380, AT4G23000, AT4G24600, AT4G24910, AT4G25660, AT4G25980, AT4G26790, AT4G28060, AT4G28340, AT4G28350, AT4G28380, AT4G28480, AT4G28564, AT4G29033, AT4G29035, AT4G29090, AT4G29103, AT4G29240, AT4G29620, AT4G29790,
AT4G29980, AT4G31350, AT4G31408, AT4G31410, AT4G31615, AT4G31760, AT4G32960, AT4G33770, AT4G34290, AT4G34540, AT4G34910, AT4G35987, AT4G36270, AT4G38340, AT4G38490, AT4G38670, AT4G39560, AT4G39690, AT4G39795, AT5G01010, AT5G01015, AT5G01215, AT5G01780, AT5G02070, AT5G02430,
AT5G02450, AT5G02760, AT5G02850, AT5G03350, AT5G03360, AT5G03460, AT5G03668, AT5G03820, AT5G03830, AT5G04030, AT5G04080, AT5G05320, AT5G06110, AT5G07940, AT5G08180, AT5G08695, AT5G09700, AT5G09890, AT5G09910, AT5G10070, AT5G10080, AT5G10150, AT5G10320, AT5G10340, AT5G11000,
AT5G11140, AT5G12110, AT5G12970, AT5G14430, AT5G14560, AT5G14650, AT5G15660, AT5G16340, AT5G16430, AT5G16800, AT5G16980, AT5G17610, AT5G18065, AT5G18350, AT5G18550, AT5G18970, AT5G19710, AT5G20110, AT5G23350, AT5G23410, AT5G23480, AT5G23490, AT5G23989, AT5G24879, AT5G25280,
AT5G26620, AT5G26749, AT5G26805, AT5G27944, AT5G28160, AT5G29044, AT5G33806, AT5G35945, AT5G37030, AT5G37450, AT5G37460, AT5G38300, AT5G38690, AT5G39220, AT5G41250, AT5G41500, AT5G41530, AT5G41612, AT5G41760, AT5G41900, AT5G41950, AT5G42670, AT5G42840, AT5G42860, AT5G43660,
AT5G43690, AT5G44630, AT5G45180, AT5G45775, AT5G46080, AT5G46310, AT5G46520, AT5G46600, AT5G46890, AT5G47600, AT5G47830, AT5G47900, AT5G48350, AT5G48360, AT5G48700, AT5G48710, AT5G49555, AT5G50335, AT5G52010, AT5G52540, AT5G52810, AT5G52901, AT5G53100, AT5G53490, AT5G53770,
AT5G53800, AT5G54850, AT5G55010, AT5G55210, AT5G55270, AT5G55290, AT5G55330, AT5G55970, AT5G56690, AT5G57250, AT5G57460, AT5G57720, AT5G57815, AT5G58110, AT5G58750, AT5G59000, AT5G59020, AT5G60630, AT5G60963, AT5G60964, AT5G61090, AT5G61470, AT5G61490, AT5G62350, AT5G63830,
AT5G65900, AT5G66800, AT5G67410, ATG18H, ATH1, AtLEA4-1, ATMAP65-6, ATU2AF35A, BAG1, BCAT-1, BETAG4, BGLU12, BGLU34, bHLH11, BHLH92, BIM1, BIM3, BRC1, BRCA1, BSK11, BSK8, bZIP58, bZIP70, BZO2H1, CAD2,
CAD3, CALS1, CaS, CCX4, CDC48, CDC48B, CDT1A, CIB1, CKA3, CLE27, CLE41, CLE44, CLL2, CLPP6, CNGC17, cpHsc70-2, CPISCA, CPK2, CPN10, CPN60A, Cpn60beta2, CRK32, CRTISO, CSLC04, CSLE1,
CYCB2;2, CYP71B4, CYP724A1, CYP76C1, CYP76C3, CYP76C4, D2HGDH, D6PK, D6PKL2, DCP5-L, DDB1A, DDI1, DFL2, DIP2, DL3, DOT1, DPE2, EB1C, EBP, EBS, ECT2, EDA5, EIF3E, EIL1, EMB1586,
emb2004, EMB2107, EMB3103, EML4, ENODL11, ENODL14, ENODL6, EPF2, ER, ERD1, EXL4, EXO70B1, EXP3, EXPA17, EXPA6, EXT13, FBH3, FBL17, FdC1, FER2, FER3, FEZ, FIB, FIE, FKBP13,
FKBP15-1, FLA11, FNR1, ftsh4, FTSH6, GATA15, GATA19, GAUT12, GGPS3, GL2, GLR1.1, GNC, GRV2, GSTF11, GSTF6, GSTF7, GSTT1, GSTU12, HD2C, HLECRK, HMGB5, Hop2, HSC70-1, HSFA2, HSFA7A,
Hsp70-15, Hsp70-2, HSP70T-2, HSP81-3, HSP91, IDA, IMS2, IPT5, IQD23, IWS2, J2, J3, JAC1, JP630, KAC2, KCS13, KCS18, KCS4, KING1, KLCR2, KT1, LACS2, LARP1c, LATE, LAX2,
LBD25, LCR32, LOJ, LOS2, LOX5, LRL2, LYM1, MAC5A, MAC5B, MAF5, MAP65-1, MAP70-4, MAPKKK13, MAPKKK16, MAX2, MDHAR, MED9, MEE50, MEE62, MGP3, MGT2, MIF1, MIM, MIOX4, MIR169c,
MIR319c, MIR398c, MIR404, MIR416, MIR850, MIR862, MIR863, MLO14, MMZ2, MPK6, MRE11, MSL10, MSR2, MTHSC70-2, MTPA2, MYB106, MYB65, MYC4, NAC017, NAC019, NAC2, NAS3, NBS1, NdhM, NET4A,
NF-YA10, NF-YC13, NOA1, NRPD4, NSP1, NUDT5, OEP37, ORS1, OTP70, PAL1, PAP19, PBG1, PBRP, PCNA1, PCNA2, PDE345, PDX1.2, PEN3, PERK9, PEX19-1, PG1, PHIP1, Phox4, PHT1;8, PHT4;3,
PI4K GAMMA 7, PIL2, PIN1, PIP5K6, PMR6, PMT6, PNM1, PNP-A, PP2-B10, PPL1, PRORP1, PRT1, Prx37, PSK5, PSRP2, PUB43, PUCHI, PUM3, PUM5, PUX5, RABB1a, RABG3B, RAD23A, RALFL21, RBP47B,
RER1B, RH39, RHL41, RIC7, RLP11, RLP15, ROC2, RP2, RPF2, RPN1B, RPN5B, RPS10, RPS10B, RS41, RSW3, RSY3, RTFL15, RUS6, SAUR29, SCL33, scpl16, scpl33, SCPL7, SD1-13, SDP1,
SDR1, SEC22, SGT1A, SIC, SIM, SK18, SK19, SLAH4, SOL1, SP1L1, SPHK1, SPL3, SPL9, SPT, STH, SULTR4;2, SUVH5, SUVH6, SWP, SYN1, TAF7, TBL39, TCP14, TET15, TOM20-2,
TOPP1, TPR14, TPR5, TPS10, TRI, TRM14, TRM7, TT10, TTL4, TTR1, TUA4, TYRDC, U6-1, UBC2, UBQ9, UCNL, UGD2, UGT71C1, UGT71C3, UGT72E2, UMAMIT15, UVR8, VIK, VMA10, VPS35C,
VPS41, WAK1, WAK2, WRKY9, XLG1, XRCC3, XTH13, XTH14, XTH29, XYL4, YAO, ZAT7, ZCW7, ZFHD1, ZFP3

Regulon: HSFC1 binding targets
Family: HSF
Product: heat shock transcription factor C1
GEO sample: GSM1925356
